Organism: Saccharomyces cerevisiae
Source: YeastEnrichr library GO Cellular Component 2018
Set type: genes annotated to a Gene Ontology cellular component

Genes (53):
AAR2, BRR2, BUD31, CUS1, CUS2, DIB1, HSH155, HSH49, IST3, LEA1, LIN1, LSM2, LSM3, LSM4, LSM5, LSM6, LSM7, LSM8, LUC7, MAK31, MER1, MSL1, MUD1, NAM8, PRP11,
PRP18, PRP21, PRP24, PRP28, PRP31, PRP39, PRP40, PRP42, PRP6, PRP8, RDS3, RSE1, SMB1, SMD1, SMD2, SMD3, SME1, SMX2, SMX3, SNP1, SNU114, SNU56, SNU71, URN1, WHI3,
WHI4, YHC1, YSF3

Set: spliceosomal snRNP complex (GO:0097525)
